negative regulation of response to external stimulus (GO:0032102)
Danio rerio, FishEnrichr library GO Biological Process 2018

Set type: genes annotated to a Gene Ontology biological process

Genes (15):
tnfaip8l2a, rorab, metrnla, tnfaip8l2b, sfpq, sigirr, nlrc3l, roraa, ppardb, pparg, pparaa, socs3a, nr1d2a, pparab, pparda
